Disease: dilated cardiomyopathy 1JJ
Species: Xenopus tropicalis
Database: Alliance of Genome Resources disease annotations
Description: A dilated cardiomyopathy that has material basis in mutation in the LAMA4 gene on chromosome 6q21.
Identifier: DOID:0110438
Synonyms: CMD1JJ; LAMA4-RELATED CONDITION
Parent terms: is a autosomal dominant disease; is a dilated cardiomyopathy
Evidence codes: IEA electronic annotation

Associated genes (1):
- lama4 (laminin subunit alpha 4): implicated via orthology, IEA based on LAMA4 (Hsa)
